Organism: Gallus gallus
Source: miEAA, miRBase Seed family mature

microRNAs (1):
- gga-miR-6651-5p

microRNA set: CCAGGUU
